Organism: Xenopus tropicalis
Source: Gene Ontology annotations
Aspect: molecular function
Evidence codes: IBA biological aspect of ancestor; IEA electronic annotation

Genes annotated directly (4):
- cbx4 (chromobox 4): enables, IBA
- tdg (thymine DNA glycosylase): enables, IEA
- usp25 (ubiquitin specific peptidase 25): enables, IBA
- uspl1 (ubiquitin specific peptidase like 1): enables, IEA; IBA

Further genes annotated to more specific terms (2):
rnf111, simc1

GO term: SUMO binding
Binding to the small ubiquitin-like protein SUMO.
Identifier: GO:0032183
Parent terms: is a ubiquitin-like protein binding
Child terms with annotated genes: SUMO polymer binding (2)
